Gene set: PMC10843903__F6
Species: Homo sapiens
Database: Harmonizome dataset PFOCR Pathway Figure Associations 2024
Description: Increased IGFBP2 in trophoblast cell proliferation and recurrent spontaneous abortion development: A pilot study (Pathway Figure Optical Character Recognition, )
Study: PMC10843903
Link: https://pfocr.wikipathways.org/figures/PMC10843903__F6.html
Set type: pathway
Association: protein-pathway associations extracted from figures in published literature
Measurement: association by literature curation

Genes (9):
- BCR (BCR activator of RhoGEF and GTPase)
- RBL2 (RB transcriptional corepressor like 2)
- EBP (EBP cholestenol delta-isomerase)
- SYK (spleen associated tyrosine kinase)
- EIF4E (eukaryotic translation initiation factor 4E)
- CD19 (CD19 molecule)
- TSC2 (TSC complex subunit 2)
- PTEN (phosphatase and tensin homolog)
- BAD (BCL2 associated agonist of cell death)
